TG(14:0/22:2(13Z,16Z)/18:3(9Z,12Z,15Z))
Homo sapiens, Harmonizome dataset HMDB Metabolites of Enzymes

Link: http://www.hmdb.ca/metabolites/HMDB42684
Set type: metabolite
Association: protein-metabolite associations by manual literature curation
Measurement: association by literature curation

Genes (34):
LIPC, PNPLA3, PNLIP, MOGAT3, MTTP, MGLL, CD36, APOA5, APOA1, CEL, CETP, PNPLA4, DGAT1, APOA4, SLC27A1, APOE, MOGAT1, PNLIPRP1, PNLIPRP2, LIPG, P4HB, CPT1A, APOB, APOC3, CPT1B,
CPT2, MOGAT2, PLB1, CES1, LIPA, LPL, DGAT2, LIPE, LIPF
